Organism: Caenorhabditis elegans
Source: WormBase phenotype annotations

Genes whose perturbation gives this phenotype (5):
- ddo-3 (D-aspartate oxidase 3): (allele) WBPaper00040844
- snx-3 (Sorting nexin-3): (allele) WBPaper00053421
- vab-19 (ANK_REP_REGION domain-containing protein): (allele) WBPaper00006290
- hch-1 (Zinc metalloproteinase nas-34): (allele) WB:WBVar00144266; (allele) WB:WBVar00144383
- frm-1 (Moesin/ezrin/radixin homolog 1): (RNAi) WBPaper00038274

Phenotype: delayed hatching
The emergence of larvae from their protective egg shells is retarded compared to control animals.
Identifier: WBPhenotype:0000404
Parent terms: is a hatching variant; is a retarded heterochronic variations
